GO term: tRNA-type intron splice site recognition and cleavage
Species: Mus musculus
Database: Gene Ontology annotations
Description: RNA processing that begins when the tertiary structure of a tRNA type intron is recognized, and ends when the endonucleolytic cleavage of the RNA at both the 5' and 3' splice sites occurs.
Identifier: GO:0000379
Parent terms: is a RNA processing; part of tRNA splicing, via endonucleolytic cleavage and ligation
Aspect: biological process
Evidence codes: IBA biological aspect of ancestor; IEA electronic annotation; ISO sequence orthology

Genes annotated directly (5):
- Tsen15 (tRNA splicing endonuclease subunit 15): involved in, ISO
- Tsen34 (tRNA splicing endonuclease subunit 34): involved in, IEA; IBA; ISO
- Tsen2 (tRNA splicing endonuclease subunit 2): involved in, IBA; IEA; ISO
- Tsen54 (tRNA splicing endonuclease subunit 54): involved in, IBA; IEA; ISO
- Clp1 (CLP1, cleavage and polyadenylation factor I subunit): involved in, IEA; ISO
